# condensed chromosome, centromeric region

Organism: Candida tropicalis MYA-3404
Source: Gene Ontology annotations
Aspect: cellular component
Evidence codes: IEA electronic annotation

The region of a condensed chromosome that includes the centromere and associated proteins, including the kinetochore. In monocentric chromosomes, this region corresponds to a single area of the chromosome, whereas in holocentric chromosomes, it is evenly distributed along the chromosome.

Genes annotated directly (3):
- ORC4 (origin recognition complex subunit 4): located in, IEA
- MCM2 (MCM DNA helicase complex subunit): located in, IEA
- CTRG_02136 (uncharacterized protein): located in, IEA

Further genes annotated to more specific terms (10):
CSE4 CTRG_04408 CTRG_05667 DAD1 DAD2 DAM1 IPL1 MAD2 MTW1 NUF2

Identifier: GO:0000779
Synonyms: condensed chromosome, centric region
Parent terms: is a chromosome, centromeric region; part of condensed chromosome
Child terms with annotated genes: kinetochore (10)
